MH2 domain binding
Macaca mulatta, Gene Ontology annotations

Binding to a MH2 (MAD homology 2) protein domain. The MH2 domain is found at the carboxy-terminus of MAD related proteins such as Smads. The MH2 domain mediates interaction with a wide variety of proteins and provides specificity and selectivity to Smad function and also is critical for mediating interactions in Smad oligomers.

Identifier: GO:0035500
Synonyms: MAD homology 2 domain binding
Parent terms: is a protein domain specific binding
Aspect: molecular function
Evidence codes: IEA electronic annotation; ISS sequence or structural similarity

Genes annotated directly (2):
- DDX5 (DEAD-box helicase 5): enables, IEA
- HMGA2 (high mobility group AT-hook 2): enables, ISS
